uterine fibroid
Homo sapiens, DISEASES (Jensen lab), experiments channel; confidence from 1 to 5

An uterine benign neoplasm derived from the smooth muscle layer of the uterus.

Identifier: DOID:13223
Synonyms: leiomyoma of corpus uteri; plexiform leiomyoma; UL; uterine fibroids; uterine leiomyoma; uterus fibroma
Parent terms: is a fibroma; is a uterine benign neoplasm; is a leiomyoma

Genes annotated directly: confidence 1, TIGA (68):
- NTSR2 (neurotensin receptor 2)
- GSX2 (GS homeobox 2)
- MYNN (myoneurin)
- TXK (TXK tyrosine kinase)
- EXPH5 (exophilin 5)
- GREB1 (growth regulating estrogen receptor binding 1)
- TENT4B (terminal nucleotidyltransferase 4B)
- CNEP1R1 (CTD nuclear envelope phosphatase 1 regulatory subunit 1)
- MCM8 (minichromosome maintenance 8 homologous recombination repair factor)
- OCIAD1 (OCIA domain containing 1)
- TMEM95 (transmembrane protein 95)
- LRRN4 (leucine rich repeat neuronal 4)
- DNM3 (dynamin 3)
- PGBD2 (piggyBac transposable element derived 2)
- ZNF672 (zinc finger protein 672)
- LRRC31 (leucine rich repeat containing 31)
- SPEM2 (SPEM family member 2)
- CWH43 (cell wall biogenesis 43 C-terminal homolog)
- CHGB (chromogranin B)
- MECOM (MDS1 and EVI1 complex locus)
- ITPR1 (inositol 1,4,5-trisphosphate receptor type 1)
- SPEM3 (SPEM family member 3)
- NEURL4 (neuralized E3 ubiquitin protein ligase 4)
- GABRA2 (gamma-aminobutyric acid type A receptor subunit alpha2)
- GABRG1 (gamma-aminobutyric acid type A receptor subunit gamma1)
- SLC4A7 (solute carrier family 4 member 7)
- LRRC34 (leucine rich repeat containing 34)
- NLGN2 (neuroligin 2)
- PLSCR3 (phospholipid scramblase 3)
- OCIAD2 (OCIA domain containing 2)
- COL17A1 (collagen type XVII alpha 1 chain)
- ACTRT3 (actin related protein T3)
- FGF11 (fibroblast growth factor 11)
- ACAP1 (ArfGAP with coiled-coil, ankyrin repeat and PH domains 1)
- SPATA18 (spermatogenesis associated 18)
- TEC (tec protein tyrosine kinase)
- HEATR3 (HEAT repeat containing 3)
- SLAIN2 (SLAIN family member 2)
- KCTD11 (potassium channel tetramerization domain containing 11)
- NEK10 (NIMA related kinase 10)
- YIPF7 (Yip1 domain family member 7)
- CYTH4 (cytohesin 4)
- SH3BP5L (SH3 binding domain protein 5 like)
- SPEM1 (spermatid maturation 1)
- POGLUT3 (protein O-glucosyltransferase 3)
- NIPAL1 (NIPA like domain containing 1)
- LRRIQ4 (leucine rich repeats and IQ motif containing 4)
- TRMT6 (tRNA methyltransferase 6 non-catalytic subunit)
- CHRNB1 (cholinergic receptor nicotinic beta 1 subunit)
- TNK1 (tyrosine kinase non receptor 1)
- UNC5A (unc-5 netrin receptor A)
- CRLS1 (cardiolipin synthase 1)
- CNGA1 (cyclic nucleotide gated channel subunit alpha 1)
- CD44 (CD44 molecule (IN blood group))
- TMEM102 (transmembrane protein 102)
- ZNF692 (zinc finger protein 692)
- GPS2 (G protein pathway suppressor 2)
- SLC10A4 (solute carrier family 10 member 4)
- LNX1 (ligand of numb-protein X 1)
- TMEM256 (transmembrane protein 256)
- PDGFRA (platelet derived growth factor receptor alpha)
- HK3 (hexokinase 3)
- PDHX (pyruvate dehydrogenase complex component X)
- KCTD8 (potassium channel tetramerization domain containing 8)
- RAC2 (Rac family small GTPase 2)
- E2F6 (E2F transcription factor 6)
- ELFN2 (extracellular leucine rich repeat and fibronectin type III domain containing 2)
- EIF5A (eukaryotic translation initiation factor 5A)

Genes annotated directly: confidence 2, TIGA (66):
ADSL, ATM, ATP1B2, BET1L, C11orf65, CD68, CDC42, CELA3A, CELA3B, CHD3, CIMAP1A, CLPTM1L, CYB5D1, DMRT1, DNAH2, EFNB3, EIF4A1, ESR1, FGFR4, FXR2, IFITM1, IFITM2, IFITM3, IFITM5, KANK1,
KDM6B, MPDU1, MRTFA, NAA38, NLRP6, NPAT, PGGHG, POLR2A, PSMD13, RASL11B, RIC8A, SAT2, SCFD2, SCGB1C1, SENP3, SGSM3, SH3PXD2A, SHBG, SIRT3, SLC35G6, SLC6A18, SLC6A19, SLK, SOX15, STN1,
SULT1B1, SULT1E1, SYNE1, TERT, TMEM88, TNFSF12, TNFSF13, TNRC6B, TP53, UGT2A1, UIMC1, WNT4, WRAP53, WT1, ZBTB4, ZNF346
